Gene list: TG(24:0/20:3n6/18:2(9Z,12Z))
Species: Homo sapiens
Database: Harmonizome dataset HMDB Metabolites of Enzymes
Link: http://www.hmdb.ca/metabolites/HMDB47446
Set type: metabolite
Association: protein-metabolite associations by manual literature curation
Measurement: association by literature curation

Genes (34):
APOA1 APOA4 APOA5 APOB APOC3 APOE CD36 CEL CES1 CETP CPT1A CPT1B CPT2 DGAT1 DGAT2 LIPA LIPC LIPE LIPF LIPG LPL MGLL MOGAT1 MOGAT2 MOGAT3
MTTP P4HB PLB1 PNLIP PNLIPRP1 PNLIPRP2 PNPLA3 PNPLA4 SLC27A1
